# endonucleolytic cleavage in 5'-ETS of tricistronic rRNA transcript (SSU-rRNA, 5.8S rRNA, LSU-rRNA)

Organism: Gallus gallus
Source: Gene Ontology annotations
Aspect: biological process
Evidence codes: IBA biological aspect of ancestor

Endonucleolytic cleavage within the 5'-External Transcribed Spacer (ETS) of a tricistronic rRNA transcript that contains the Small Subunit (SSU) rRNA, the 5.8S rRNA, and the Large Subunit (LSU) rRNA in that order from 5' to 3' along the primary transcript. Endonucleolytic cleavage within the 5'-ETS of the pre-RNA is conserved as one of the early steps of rRNA processing in all eukaryotes, but the specific position of cleavage is variable.

Genes annotated directly: involved in, IBA (5):
- PDCD11 (programmed cell death 11)
- UTP20 (UTP20, small subunit processome component)
- UTP18 (UTP18, small subunit processome component)
- TBL3 (transducin beta like 3)
- UTP23 (UTP23, small subunit processome component)

Identifier: GO:0000480
Parent terms: is a endonucleolytic cleavage of tricistronic rRNA transcript (SSU-rRNA, 5.8S rRNA, LSU-rRNA); part of maturation of SSU-rRNA from tricistronic rRNA transcript (SSU-rRNA, 5.8S rRNA, LSU-rRNA)
